Signaling by plasma membrane FGFR1 fusions
Homo sapiens, miEAA, miRPathDB Reactome mature

microRNAs (3):
hsa-miR-16-5p, hsa-miR-30c-5p, hsa-miR-424-5p
